ABCE1 (Homo sapiens): relations recorded in MSigDB transcription factor motif sets

ABCE1 has its expression controlled by ATF2; ATF3; CREB1; E2F1; JUN; MAX; MYC; REPIN1; YY1.